PBX2 (PBX homeobox 2)
Homo sapiens, ChEA3 tissue library, liver

Content: genes co-expressed with the factor in samples of this tissue

Co-expressed genes (300):
TNPO2, ATXN7L3, GGA3, DDX42, ZMYM3, MOV10, ACIN1, CUL7, ATXN2L, WDR6, MSL1, MAZ, ASXL1, BAG6, NISCH, U2AF2, VANGL2, IGF2BP2, NPIPA1, BRD2, PRKCSH, PABPN1, DVL3, MTA1, AKAP8L,
BCAM, PI4KAP2, PTOV1, LEMD2, ACAP3, SH2B1, YTHDC1, TBC1D3B, WASH2P, BRPF3, SYNGAP1, BCORL1, CARM1, CPSF1, CLSTN3, SEMA4C, HNRNPUL2, MSH5-SAPCD1, PLCG1, GIGYF1, SLC39A7, EGFL8, ZBTB40, UBQLN4, SRRT,
MINK1, ADCY6, LSM14B, ZBTB22, ZBTB12, KDM5C, MAGED4B, FBRS, TEAD3, MAPK8IP3, INTS3, CNOT3, MOGS, SRC, POFUT2, FOXO4, RERE, RBM5, FOXP4, NFYA, PLD2, KHNYN, MDC1, FBXL19, ZNF592,
SALL2, ATAT1, QARS, TMEM94, PTPN23, ATF6B, BMF, GSE1, ZNF251, PABPC1L, HNRNPA3, PLXNA3, MORC2, TBC1D10B, GGA2, MBD1, PCGF3, GPC3, PPIL2, SMARCA1, MEX3A, WASH6P, STX16, DAZAP1, MAGED1,
AP3D1, HIC2, GOLGA2, RBM6, SMPD4, AKAP17A, OCRL, IGF2BP1, PABPC4, CALR, SKIC2, RGL2, COL4A6, GOLGA8A, SLC12A4, CSNK1D, HNRNPL, TAOK2, RP5-1187M17.10, ZNF204P, ZNF768, RNF215, PELP1, COL4A5, GBF1,
IGSF3, SGSM2, ADD1, CEACAM19, SF3B2, RBM10, EBF4, ZNF304, OBSL1, AC138969.4, RANBP3, PPP1R12C, SIN3B, TM9SF4, WDR27, LLGL1, FAM193B, AP000347.2, TAF4, RRBP1, WIZ, DHX38, SCMH1, NFRKB, TUBGCP6,
GOLGA8B, SALL4, TRIM71, TOP3B, KHSRP, ARFGAP1, SAFB, SLC25A29, PRDM10, FUS, COL27A1, ARID3A, PACS2, PRSS46P, FKBP10, CLK2, ZNF761, TCF7L1, MAP2K7, SF1, ZNF629, DOT1L, ZSWIM8, ARHGEF11, FOXK2,
SUGP2, DAGLA, PIK3R2, PRMT2IP, TAF1C, EXOC7, ZNF710, LZTR1, WASH5P, SMG5, PATZ1, PPP1R37, CTD-2331H12.5, SOAT2, SLC22A23, STK36, PPT2, AP1G2, CABLES2, ZNF211, BTBD2, ZNF189, AGER, LZTS2, AGPAT1,
FMNL2, LMTK3, TBC1D3K, LAMB2, CLCN6, NAP1L4P1, CDC42BPG, FOXJ3, EDC4, TPT1, KHDC4, DNAJB2, CTB-50L17.10, SOX12, SEC24C, TJAP1, DENND2B, AFDN, MEGF8, ZNF607, HDAC7, UNK, DCAF15, NLGN2, ARID1A,
ERF, ZNF318, HNRNPA0, ZNF532, CTDNEP1, GNB3, SEPTIN8, GOLGA3, PRR14, EDA2R, DGCR8, NINL, RXRB, SAMD1, CNOT11, SETD5, PPP1R9B, CNKSR1, ZNF384, AMMECR1L, GANAB, PLEKHH1, ZNF316, AKAP8, PPARD,
NT5DC2, UBA1, MARCKS, L3MBTL1, IGF2, SOS1, PKP4, ZFHX2, RP5-981L23.2, ZNF558, ZNF391, FNBP4, SLC26A11, BRD7, PTBP1, GOLGA6L5P, ILF3, GRIPAP1, PLXNB1, CMTR1, GTF2IP4, ACSL4, ARHGEF17, HNRNPH3, AXIN1,
CAMSAP3, SRRM2, HNRNPUL1, MAP2K2, RALGAPB, ZKSCAN8, HNRNPD, GSK3A, ZNF875, SSC4D, PLEKHG2, MAST2, CRAMP1, FAM219B, PRRC2A, MAN2B1, SLC25A36, PTPRM, QRICH1, IHH, RP11-488L18.4, RGL3, NPIPB3, ZNF83, NRDC
